Organism: Homo sapiens
Source: Probes & Drugs

Targets (9):
- MEN1 (menin 1): biochemical pActivity 4.7
- NPSR1 (neuropeptide S receptor 1): biochemical pActivity 5.45
- CYP2C19 (cytochrome P450 family 2 subfamily C member 19): biochemical pActivity 6.6
- CYP1A2 (cytochrome P450 family 1 subfamily A member 2): biochemical pActivity 4.7
- CYP2C9 (cytochrome P450 family 2 subfamily C member 9): biochemical pActivity 4.8
- FTL (ferritin light chain): biochemical pActivity 4.4
- KMT2A (lysine methyltransferase 2A): biochemical pActivity 4.7
- CYP2D6 (cytochrome P450 family 2 subfamily D member 6 (gene/pseudogene)): biochemical pActivity 4.55
- ALDH1A1 (aldehyde dehydrogenase 1 family member A1): biochemical pActivity 4.8

Compound: WAY-227614
